Relations of Homo sapiens ABI3 in curated interaction databases, through Pathway Commons

ABI3 interacts with ABI2 (IntAct/BioGRID) [PMID 30886144, 32296183]; ABI3BP (BioGRID/HPRD) [PMID 11501947]; ACTN3 (BioGRID) [PMID 25416956]; AGTR1 (IntAct/BioGRID) [PMID 28298427]; ARHGAP9 (IntAct/BioGRID) [PMID 32296183]; ARMC7 (IntAct/BioGRID) [PMID 25416956]; BAIAP2L2 (BioGRID) [PMID 32296183]; BFSP2 (IntAct/BioGRID) [PMID 32296183]; BLOC1S5 (IntAct/BioGRID) [PMID 32296183]; CENPQ (IntAct/BioGRID) [PMID 32296183]; CEP170P1 (IntAct/BioGRID) [PMID 16189514]; CEP44 (IntAct/BioGRID/HPRD) [PMID 16189514, 25416956, 32296183]; CTBP2 (BioGRID) [PMID 30585266]; CYFIP2 (IntAct/HPRD) [PMID 17101133]; DESI1 (IntAct/BioGRID) [PMID 32296183]; DNMBP (IntAct) [PMID 17101133]; DTNB (IntAct/BioGRID) [PMID 25416956]; DTNBP1 (IntAct/BioGRID/HPRD) [PMID 16189514]; EIF3H (IntAct/BioGRID/HPRD) [PMID 16189514, 19060904, 25416956, 32296183]; EIF3M (IntAct/BioGRID) [PMID 32296183]; EMILIN1 (IntAct/BioGRID) [PMID 32296183]; ENAH (BioGRID/HPRD) [PMID 17101133]; ENG (IntAct/BioGRID) [PMID 31540324]; EVL (IntAct/BioGRID) [PMID 25416956, 29892012, 32296183]; FAM124B (IntAct/BioGRID) [PMID 32296183].
ABI3 interacts with FARSA (IntAct/BioGRID) [PMID 25416956]; FBF1 (IntAct/BioGRID) [PMID 25416956]; GNG13 (IntAct/BioGRID) [PMID 32296183]; GOLM1 (IntAct/BioGRID) [PMID 32296183]; GRB2 (IntAct/BioGRID) [PMID 25416956]; HOMER1 (IntAct/BioGRID/HPRD) [PMID 16189514, 32296183]; HOMER2 (IntAct/BioGRID) [PMID 32296183]; HOMER3 (IntAct/BioGRID) [PMID 19060904, 32296183]; IFT20 (IntAct/BioGRID) [PMID 32296183]; IHO1 (IntAct/BioGRID) [PMID 32296183]; KANK2 (IntAct/BioGRID) [PMID 25416956, 32296183]; KIAA0408 (IntAct/BioGRID/HPRD) [PMID 16189514, 32296183]; KIFC3 (IntAct/BioGRID) [PMID 32296183]; KLC3 (IntAct/BioGRID) [PMID 25416956]; KLC4 (IntAct/BioGRID) [PMID 25416956]; KRT13 (IntAct/BioGRID) [PMID 25416956]; KRT14 (IntAct/BioGRID) [PMID 32296183]; KRT15 (IntAct/BioGRID/HPRD) [PMID 16189514]; KRT24 (IntAct/BioGRID) [PMID 32296183]; KRT28 (IntAct/BioGRID) [PMID 32296183]; KRT31 (IntAct/BioGRID) [PMID 32296183]; KRT35 (IntAct/BioGRID) [PMID 32296183]; KRT36 (IntAct/BioGRID) [PMID 32296183]; KRT38 (IntAct/BioGRID) [PMID 32296183]; MAGEA12 (IntAct/BioGRID) [PMID 25416956].
ABI3 interacts with MAX (BIND) [PMID 12808131]; MED29 (IntAct/BioGRID) [PMID 32296183]; MIS18A (IntAct/BioGRID) [PMID 32296183]; MRFAP1 (IntAct/BioGRID) [PMID 32296183]; MRFAP1L1 (IntAct/BioGRID) [PMID 25416956]; MYC (BIND) [PMID 12808131]; NCK2 (IntAct/BioGRID) [PMID 25416956, 32296183]; NDEL1 (IntAct/BioGRID) [PMID 32296183]; NHSL2 (IntAct/BioGRID) [PMID 32296183]; NUP58 (IntAct/BioGRID) [PMID 21516116, 25416956, 32296183]; OIP5 (IntAct/BioGRID) [PMID 32296183]; PAK1 (BioGRID/HPRD) [PMID 11956071]; PAK2 (BioGRID/HPRD) [PMID 11956071]; PSMA1 (IntAct/BioGRID) [PMID 25416956]; RUFY3 (IntAct/BioGRID) [PMID 32296183]; RUNX1T1 (IntAct/BioGRID/HPRD) [PMID 16189514, 25416956, 32296183]; SH3BP1 (IntAct/BioGRID) [PMID 32296183]; SMARCD1 (IntAct/BioGRID) [PMID 32296183]; SNAP23 (IntAct/BioGRID/HPRD) [PMID 16189514]; SOS1 (HPRD) [PMID 11956071]; STX1A (IntAct/BioGRID) [PMID 32296183]; STX2 (IntAct/BioGRID) [PMID 32296183]; SUFU (IntAct/BioGRID) [PMID 32296183]; TMEM147 (IntAct/BioGRID/HPRD) [PMID 16189514]; TRAF4 (IntAct/BioGRID) [PMID 32296183].
ABI3 interacts with TXN2 (IntAct/BioGRID) [PMID 32296183]; VARS2 (IntAct/BioGRID) [PMID 32296183]; VASP (IntAct/BioGRID) [PMID 25416956, 32296183]; WAS (IntAct/BioGRID) [PMID 21516116, 25416956]; WASF1 (IntAct/BioGRID) [PMID 32296183]; WASF2 (IntAct/BioGRID/HPRD) [PMID 17101133]; WASHC1 (BioGRID) [PMID 32296183].
ABI3 is in a complex with CYFIP1 (CORUM) [PMID 28978070]; WASF2 (CORUM) [PMID 28978070].